Organism: Candida albicans SC5314
Source: Gene Ontology annotations
Aspect: biological process
Evidence codes: IBA biological aspect of ancestor

Genes annotated directly (1):
- GAL10 (bifunctional UDP-glucose 4-epimerase/aldose 1-epimerase): involved in, IBA

Further genes annotated to more specific terms (48):
AMS1, ARD, CAALFM_C102320CA, CAALFM_C111080WA, CAALFM_C301570WA, CAALFM_C402620CA, CAALFM_CR06140WA, CDC19, CGA1, CPH1, CSU52, CSU57, ENO1, FBA1, FBP1, FGR44, GAL1, GAL7, GLK1, GLK4, GPM1, GPM2, HXK1, HXK2, PCK1,
PFK1, PFK2, PFK26, PGA56, PGI1, PGK1, PMM1, PMR1, PYC2, RBK1, REP1, RGT1, RKI1, RTG1, RTG3, SOU1, TDH3, TPI1, VAN1, XKS1, XYL2, ZCF13, ZWF1

GO term: monosaccharide metabolic process
The chemical reactions and pathways involving monosaccharides, the simplest carbohydrates. They are polyhydric alcohols containing either an aldehyde or a keto group and between three to ten or more carbon atoms. They form the constitutional repeating units of oligo- and polysaccharides.
Identifier: GO:0005996
Synonyms: monosaccharide metabolism
Parent terms: is a carbohydrate metabolic process; is a small molecule metabolic process
Child terms with annotated genes: hexose metabolic process (42); pentose metabolic process (7); monosaccharide biosynthetic process (11); monosaccharide catabolic process (18)
